abnormality of the genitourinary system
Homo sapiens, Harmonizome dataset GWASdb SNP-Phenotype Associations

The presence of any abnormality of the genitourinary system. (Human Phenotype Ontology, HP_0000119)

Link: http://jjwanglab.org/gwasdb/gwasdb2/gwasdb2/go_trait/HP:0000119
Set type: phenotype
Association: gene-phenotype associations by manual GWAS curation
Measurement: genetic association by data aggregation from genome-wide association and other genetic association studies

Genes (1638):
HLA-DRA, SLC2A9, IL23R, WDR1, AGXT2, TSBP1, LPP, STAT4, ABCG2, HLA-DQA1, NOTCH4, ATG16L1, ATXN2, TNXB, ACKR1, BLTP1, ERBB3, PKD2, MCM8, CARMIL1, NRXN2, OTUD3, ITGAM, HLA-DPA1, BAG6,
HLA-F-AS1, TAP2, ZGPAT, MCCD1, CARINH, SLC17A1, BTNL2, NAA25, CFB, CLNK, EHMT2, CLEC16A, KITLG, GCKR, HLA-DMB, C2, CD58, NKX2-3, IL13, ETS1, SLC17A3, SLC22A12, TMEM150B, TRAF1, CTSH,
GLIS3, HLA-DQA2, HLA-DQB2, HLA-DRB4, GGT1, AHI1, EVI5, TAGAP, CDKAL1, PUS10, GSDMB, ZNF518B, TNFRSF1A, CSMD1, SOX5, TNFSF14, SP140, TNPO3, MST1, LACC1, TNIP1, TNFAIP3, UIMC1, TERT, PRRC2A,
HORMAD2, SLC17A4, BANK1, CEP43, MMEL1, CLPTM1L, ZMIZ1, CFAP251, KLK3, POU5F1, BACH2, KCNMA1, SHROOM3, STAT3, ANKRD55, CD86, SIRPG, IL2RA, HLA-DMA, CCR6, TCF19, CD69, IFIH1, DENND1A, PRKD2,
CYP24A1, DMRT1, CPS1, PVT1, METTL1, CDSN, JAZF1, PSORS1C1, FHIT, CTLA4, RREB1, DSCAML1, ERBB4, ELMO1, TIMMDC1, CBLB, TIPARP, PTPN2, IGF2, TNFSF15, ARHGAP31, SKAP2, KIF1B, SLC30A7, HBB,
ICOS, LUC7L, SLC14A2, RNF5, BRD2, NCOA5, ARHGEF10, SPRED2, SLC22A11, HLA-DPB1, PPT2, SLC44A4, RELN, STAT2, GPC5, HNF1B, CTNNA3, UBASH3A, RBFOX1, LOC100506459, IL7R, EPS15L1, LOC100294145, ITLN1, TACC3,
HACE1, INAVA, AGAP2, ATXN2L, OPCML, SBNO2, DHX16, ICOSLG, THADA, AGER, GRM7, CD247, MALT1, CADM2, CLSTN2, CD6, NCKAP5, PHRF1, MAPK1, DKKL1, ZNF767P, MYNN, RNASEL, TRAPPC9, DLG2,
SLC7A9, PXK, CCHCR1, PLEK, CD40, CTNND2, TIAM1, ABO, SLIT3, SPATA2, MPV17L2, CLECL1, CD226, MERTK, MGAT5, NRXN1, PCSK5, HFE, C6orf15, PARD3B, ADAD1, CIMAP1B, BATF, SLC15A2, CLDN14,
NLRP11, SLC24A3, AK5, ZFP90, LOC100506047, MLANA, HS6ST3, ZBTB20, SAMD12, GRB10, IL17REL, AOPEP, MACIR, FAM107A, GRIK1, VAV2, SNHG28, ZFAT, CDH13, BABAM2, UBE2Q2, NRG1, BRSK1, KSR2, CRACD,
HLA-F, TLL1, CCND3, PDZRN4, RPS6KB1, KANK1, RBMS3, MSMB, PLA2R1, SLC17A2, MCTP2, PTPRD, MANBA, ZBTB46, SH2B3, SLC16A9, NKAIN2, BCAS3, LRRC4C, SMAD3, LHCGR, TNRC6B, SCGN, HSPA1L, ATF7IP,
ASAP1, FNDC4, WHR1, RAPGEF5, TGFBR3, CHST12, PDZD2, NDFIP1, FCRL3, PLCL2, FSHR, LRP1B, SKIC2, TG, TOGARAM2, ARHGEF3, TENM4, HCG22, ZNF423, PRKRA, PRKN, CTNNA2, SORBS2, DAB1, AGBL1,
ROBO2, SPEF2, SLC34A1, MDGA2, HMGA2, ACOXL, DOCK2, ETV6, NELFE, ALK, SAE1, DNM3, PHACTR2, IMMP2L, SUMF1, PRIM1, MSH5, INHBC, VTI1A, HDAC9, MPHOSPH9, TMEM39A, DSCAM, PRKAG2, COL25A1,
TMPRSS6, ASTN2, DYSF, SYK, HPGDS, PVR, KIF21B, ZNF433, TBC1D4, MUC22, PDE3A, FRMD4A, NTM, RYR2, ALMS1P1, BAK1, CACNA1C, CEP89, TRIM31, CNTN6, MAML3, CASK, STX8, CPNE4, MUCL3,
SLC9A9, MAGI1, LINC01551, LEKR1, NRXN3, DNAJB11, ST6GALNAC3, ERG, PTCHD1-AS, CACNA2D1, LRRK1, SYN3, MAD1L1, CPVL, KIRREL3, WWOX, CDH11, RPL5, SASH1, ITGA6, NAT8, EPHA6, NPHS2, YAP1, NPAS3,
WDR72, HELQ, ARHGAP17, MOG, TRIM2, ALPK2, EGFL6, C1GALT1, KDM4C, DOCK1, UNC5B, E2F5, ARMC9, GRIK4, OR51B5, DNAJC16, YWHAG, MET, AXDND1, CNTN4, KPNB1, IL12A, LOC100506023, GPR75-ASB3, KIAA1217,
USP8, DGKK, PCDH9, LIN28B, PDZK1, POPDC3, POU2F3, G6PD, GTF3C2, HAPLN1, DDX39B, R3HDM2, HSDL1, GRIN2B, LIPC, CDH18, PCDH7, DIPK1A, TRIM10, SMYD3, SDCBP2, NXN, SGK1, PRKG1, RNF213,
FGF12, GBA1LP, KLKP1, TAFA1, TRIM38, TNKS, EFNA5, IFT172, APBB1IP, TLK1, CNDP2, PKHD1, SEZ6L, DGKQ, DPPA2, PKIA, HEMK1, AOX2P, MACROD2, SLC45A3, CHSY1, MECOM, CYFIP1, GATC, ALDH1A2,
EVA1A, SLC6A20, BAZ1B, DCLK1, GRID2, NRG3, HSD17B2, CD300A, SYCP2L, SCARB1, NSD1, GABRB1, COL27A1, RXRG, TRIM46, ITPR3, LOC440600, PAK5, PSORS1C2, ANKRD26P3, MTUS1, GALNT17, MAGEB10, TNP2, PIP5K1B,
CNTN5, LOC388210, MARCHF1, PAX8, RGS14, ESRRG, CPE, H1-2, ITPR2, LINC00578, PHACTR1, ARHGEF12, MROH2A, MUC21, RGS17, FARP2, ADAMTS19, AACS, RIN2, TTC7A, TRIM26, ASB3, EPAS1, APOM, DNAAF4,
A2ML1, SRGAP1, TMEM132D, PLXNA2, ZNF652, OSBP2, NCF4, IL6, GPC6, SFSWAP, LOC158435, RPS6KA1, LIMCH1, PPP3CA, ZFP69, MAP4K2, IL7, RAB3B, CDH4, HNRNPLL, SYNE1, RRP1B, EEFSEC, LRP2, GFI1,
TSPAN16, CDK2, IRAK2, HNF4G, GIMAP1-GIMAP5, NOL10, CENPM, AGPAT1, CHODL, RSPO2, CACNA2D3, HLF, PDE4D, H2AC4, C1QB, SUSD3, A1CF, SGCD, CADPS2, CTIF, FBXO32, DCC, CEP112, RHBDL2, PTGER3,
H3C2, CDC123, SLC4A1AP, CNTNAP2, MEPE, LINGO2, CHN2, OR51F1, ICAM3, DAB2, MALRD1, DACH1, EYS, MYO3B, ABLIM1, CELSR1, EIF2B4, SLC8A1, PCSK6, OSBPL1A, APBA2, ZNF513, PPM1G, TOX, SFMBT1,
FARP1, DPP10, ABCC1, TTYH2, THRB, MTMR3, INSR, AIG1, APP, KAT2B, SPP1, USH2A, PTPRJ, IL12RB2, SNX17, TDRD3, SLC14A1, NRBP1, NXPH1, ANKFN1, PSMD9, LOC100507195, NSF, ZNF483, UNC13C,
LARGE1, LDB2, ALDH2, RMDN2, PDLIM5, H4C3, CADM1, IGF1R, PXDNL, SHLD1, SHROOM2, H2BC1, PKD2L1, LOC728755, GPN1, ADAMTSL3, LINC00540, PLXNA4, TRMT9B, HPD, ASH2L, NALF1, TPK1, ATXN1, DGKB,
RPS6KA2, ENTREP2, HS3ST4, BCL7A, TFDP2, MCTP1, HECTD4, NEGR1, SNTG1, FERMT2, ADAM23, H1-6, MKKS, ST8SIA6, RCL1, ITGA4, CHD9, NGEF, LHPP, CDK12, ADARB2, ERC2, GALNTL6, P3H2, PSMD3,
BABAM1, FOXP1, PITPNM3, SPMIP2, SCHIP1, FAM13A, COL13A1, CDH12, IRAK3, SP100, BRAP, NEDD4L, NLGN1, DEUP1, CDH23, ITGB2, CFAP299, PPA2, HAGLR, OVOL1, CHST11, AFG2B, GREB1, ANKS1B, TFEC,
MXD1, ELOVL6, INSC, HDGFL3, NAV2, ABCC5, IRF4, TBC1D22A, PTK2, PDZRN3, SCUBE1, DOCK5, ASS1, KIF13B, DIAPH1, FRMD6, CYB5B, WDR37, DNAJC21, FAM163A, KCNB1, NAT2, SORCS1, ADGRB3, CTBP2,
GNAS, SAMD3, NKAIN3, CLIC5, SKOR2, FTO, KLRB1, SCFD2, ALMS1, LUZP2, SEMA3E, SNCA, SLC35F3, PRKCE, PTGFRN, ZNF385B, SIDT1, POLG, MAGED1, ANK2, BMPR1B, ADAMTS12, PTPRM, NRG4, ALPL,
APOL1, AFM, ZEB2, ZNF512, BRIP1, SPATA31H1, MICAL3, STK39, PALLD, DOK6, VWF, CACHD1, OR9Q1, ANKRD44, PLA2G4C, AKAP13, MIR99AHG, SGIP1, KCNN3, ENOX1, GRIP1, LINC00336, PNPLA3, PSMB8, GP1BA,
RFX6, INTS2, EGFLAM, HLA-DRB1, MLPH, CDK14, CYP19A1, FLVCR1, GRIK2, FNDC3B, MARCHF8, BET1L, HARS1, SHISA9, RBFOX3, BNC2, GPATCH2L, MOB3B, TCN2, RFWD3, LOXHD1, ADD2, SPOCK1, SLC22A2, CDKN2B-AS1,
AGAP1, TNC, PDE1C, TMEM196, COL26A1, TDRKH, AKAP6, C8orf34, VCAN, DTWD2, CUBN, FBXL20, CACNB4, H4C2, TNR, TLE1, NELL1, MBD5, DNAH7, RORA, OR51E2, MDM4, GPLD1, DTHD1, PRDM5,
IQCH, CALCR, CNTNAP5, GLI2, CELA2A, PLEKHA6, CDH2, COL4A3, ROBO1, FAT1, HTR4, KCNN2, SGCZ, PTPRS, ADAM12, EVC, SLC51A, TACC2, USP10, CNNM3, UNC5C, RAB3C, PSCA, CRACR2A, PTPRG,
PLXDC2, PIEZO2, LOC63930, TBL2, TNIK, FAM234A, CCSER1, FMN2, ABCA1, MAP3K15, CLPB, PRLR, TRAF3IP2-AS1, THPO, MLXIPL, SORBS1, PREX1, MCF2L, VWDE, DTNB, SHANK2, HSPA4L, LRRTM4, NOS1AP, SF1,
ZFAND4, LINC00189, ABCA13, TSHZ2, SFI1, CPED1, BBS9, UBASH3B, SMIM23, PPM1H, ABLIM2, MTUS2, BICC1, SRGAP3, DLGAP2, CNBD1, EBF2, CTDSPL, SMAD6, PTPRT, TMTC2, GALNT10, TNFSF13, KCNIP1, SPAG16,
CNTN1, EXOC4, CACNG3, CCDC85A, PDILT, KLHL32, PRKCH, MTHFD1L, ABCC4, TTC21A, KAT5, ARHGAP8, FGD4, CCDC3, MSRB3, ZBTB7C, TDRD12, PKNOX2, CAMTA1, NUDT19, SPON1, MYO18B, NTNG2, CAPSL, LINC02389,
FOXN3, OGFRL1, IFNLR1, FRMD8, DNAH6, DNAH11, MCC, WDR20, KCNQ1, CD160, PRICKLE1, MYO5B, DERA, CENPE, ATP2B4, RNF17, NR5A2, LHFPL3, CABP5, HDAC4, PPP2R2C, PDE11A, NAALADL2, ITPR1, PTPRK,
FSTL4, PLEKHM1, IQSEC3, CFH, TBX2, SKAP1, TNFRSF13B, COL4A2, GADL1, FOXO3, RGS7, ZNF407, LRP1, TSNARE1, ROR1, TAFA5, SFXN1, NOL8, CENPP, NFIA, FRMD5, RYR1, ANO2, SUPT3H, TAFA2,
GALNT14, MAN1B1, KIAA1671, MPDU1, MAP2, ARFGEF1, GALNT1, UMOD, EGFR, SYT1, LOC146513, LOC339975, NIBAN1, RGS6, CDYL2, PPP2R2B, SLX4IP, MAML2, DNAH12, HMCN2, VIT, ANK1, ZMYND15, ANGPT1, HIVEP3,
H2AC1, SPOCK3, MYH9, TRIM8, NTRK2, COL11A2, SETD1B, NTNG1, TTYH1, SLC22A3, TIMM23, AUTS2, DYNC2H1, ECM2, DPF3, GABRG3, WWC1, KCNJ6, RERE, CHMP4C, TTC23L, PYGM, ITGA9, ADGRA3, SLC6A3,
EXO1, AP1S3, PEBP4, ALKBH6, ABCB5, THSD4, ZNF385D, CYP2C8, SH3GL2, MPV17, ATP8A2, SEMA3A, RIC1, RERG, DCP2, SLC6A13, LMTK2, NHS, HCG26, MCM3AP, BCL7B, LOC100128714, C8B, GALNT18, CLIP3,
FOCAD, KCNH1, MOBP, NRP1, TRIM54, FRY, KIAA1549L, CPM, ARHGAP42, MED27, SEMA5A, USP45, NDST4, RPTOR, ZDHHC21, PAX2, PCSK2, SLX9, HUNK, RIMS1, PLPP3, SLC12A8, ALPK3, LPA, KCNJ3,
SDHAF3, CSMD2, LINC01630, TMEM87A, LOC339166, LNX1, ZNF329, PTPRO, PAQR5, GPA33, SV2C, IL18, FGFR2, CASC15, MAPRE2, DOCK7, PRR16, AIFM2, LOC100289473, PKD1L2, CA10, SCN9A, RNF212, GTSF1, SDK1,
RNF168, GPR158, LRCH1, KCTD16, MEMO1, ARMC8, HPS1, DPH6, RAB30, ADAMTS9, HBA1, MRPL23, GRIA4, DENND4A, DLGAP1, SH3BP5, WNT4, TMEM79, CYYR1, ZDHHC14, PDE10A, CAP2, ALDH1B1, SRD5A3, EIF3E,
C6orf89, FBLN1, SACM1L, MUC1, SEMA6D, UNCX, CD99L2, PPM1E, MAP3K5, INTS9, ZNF831, OPRD1, EPHA4, THBS4, CAMK2A, MACROD1, GBA3, DOP1A, DGKH, GNAI1, NUDT3, LARS2, PRKCA, SYNPO, RPSAP52,
CRTC1, DGKI, TMEM222, GRIN3A, CEP128, PCDH15, AKNAD1, SERPINB11, GARIN1B, LOC339862, UMODL1, ABCC11, FMNL2, BLOC1S5-TXNDC5, COL18A1, GNAO1, RPH3A, FAM110B, MED13, SAMM50, AADACL3, PTPRE, ARID1A, GAB2, EHBP1,
ARMC2, WHRN, ATP6V1E1, SBF2, UBE2W, ASPA, IQCJ, LAMA2, MTHFR, ITGA1, RAI1, MYOM2, SHMT2, SND1, COL4A1, FAT4, ONECUT2, CCDC174, TMEM165, LYN, CFAP61, FAM111B, KLK2, KIF16B, MICOS10-NBL1,
DCAF4, UBE2L3, NUP160, SPTBN1, LRP5L, KMO, SCN3A, CSPP1, MAN2B2, LINC01621, PADI3, SLIT1, CD38, FGF6, BEGAIN, PELP1, SNAP25, TRIM66, ARHGAP15, CLOCK, COL5A1, IL1RAPL1, FXYD3, RAI14, MAGI2-AS3,
ZNF98, IGF2R, ORC4, ASCC2, GRM1, RNF115, BMP6, GLRA3, RGS5, CDH6, DISC1, TTC12, FYN, CUL5, PRKCB, SLC12A5, POLR3C, SLC36A2, PITX1, ZBTB38, RBM6, MLLT10, UCK2, CDK6, DACH2,
NBEA, FGF5, ACVR2A, RNF185, NXPH4, METAP1D, AP5B1, SLC5A6, XPO7, KLHDC8B, SLC25A44, GRHL1, RPS11, LIMK2, FLRT1, CDC42BPB, NUDT17, RNF2, ADGRV1, TYMP, ZNF516, FGF10, LSP1, INO80, CCDC162P,
PRDM14, NUSAP1, KDM3B, SLC47A1, PHF21A, SNX2, AXIN1, GRIN2A, GRIA3, SLC13A3, FOXP4, LDAH, HNF1A, GDNF, KPNA3, GALNT12, SCP2D1-AS1, PCSK9, ANKLE1, CEP152, AKT3, CAMK4, LOC400655, UGT1A10, DMGDH,
PHF20L1, KLK15, ZNF618, FLI1, LRRC69, SLC26A5, GFER, SLCO5A1, TFR2, FGD6, CETP, EPB41L2, SEL1L3, VGLL4, SUGCT, CLASRP, MED23, FARS2, SARDH, GLDC, MLIP, TMEM108, CAPN13, IK, BHMT,
GNA12, TFAP2B, TGFBR2, OLFM2, QRICH2, BANP, SVIL, BRIX1, ACSM1, FGD5, RIN3, SLC4A8, ELAPOR2, OTUD6B, CAMKMT, RAB3IP, ARHGAP12, BCL11A, CTNNBL1, PNP, OLFM3, ZFAS1, CERS3, SPIRE2, EPCIP-AS1,
DAOA-AS1, ADGRA2, ECE2, KAZN, SNX24, PTPN14, FER1L6, KCNIP4, MROH7, CES5AP1, CADPS, NIPAL4, GLB1, AARS1, ARMH4, SRA1, DCT, BHMT2, PASK, BASP1-AS1, PEPD, BMP3, CACNB2, MYOF, SH3GL3,
RASSF8, RAB1A, NACA, XYLT1, ARID5B, SPARCL1, SLC38A12, LRMDA, VEZT, MMP26, PEX3, HSDL2, PLCL1, MKI67, TEX14, FMN1, ADTRP, NBAS, CLINT1, AMPH, SI, IRF8, PTK2B, BOLL, TLE4,
IL1R1, SNX30, BCL2L15, PBX1, NFIX, FANCA, TARP, ADAMTSL1, MEGF11, PCDHA4, PRUNE2, SOX13, ADAM32, SLX4, CD8B, HS6ST2, UPF2, NSUN2, SLC4A10, FRK, AFG2A, SALL2, IL12B, NTRK3, UBE2G1,
FBXL17, DMD, MAPK4, PCDHA7, PCDHGA2, POMGNT2, ASCC3, CLDN11, ACACA, C1orf94, WDR70, FLJ45872, SYNPR, UBLCP1, SPATS2, SCN2B, AGO2, MVD, GALP, CMIP, CRHR1, REV3L, HIP1, ANKS6, GNG4,
PIWIL4, LINC01194, RYR3, TNFRSF11A, PCDH11X, CRISPLD2, IL33, FRMD3, FAM170A, PPHLN1, STX3, RIPOR2, THEM5, CAPN3, ZSCAN31, MARCO, PTGES3, GMDS, RFPL2, CCDC172, GALNT5, COBLL1, SP140L, CDC42EP4, NCAPH2,
BAIAP2L1, KLF7, PAG1, FOXO1, SLC19A2, NPR3, RNASE9, ZNF804A, SLC22A7, YLPM1, CRMP1, TANC1, TACR3, MINDY4, ESR2, CERK, EDF1, PGM5P2, ZNF75A, RIMBP2, DOP1B, SEC23IP, LAMA1, KDM4B, RHBDD1,
SPIRE1, FRMPD2, SGCG, STK17B, IL36B, SCN10A, RAB31, ZRANB1, GANC, EPO, LDLRAD4, INTS7, MMP25, B3GLCT, PPARD, DIPK2B, TTC7B, NDC80, TSHR, RNF125, SNED1, NEDD9, SV2B, SLC44A5, GBF1,
ERN1, MEOX2, NHSL1, RBM47, TRAPPC3L, SUCLG2, ANAPC4, ZNF331, ATRNL1, THRSP, ARSD, TNFSF12, GRIA1, RAI2, WIPI2, WSCD1, ST3GAL1, AJAP1, SDC2, OSBP, HCFC2, FANCM, PATL1, PREX2, ARHGAP25,
SLC3A1, RNF43, HAPLN3, TBC1D9, SERPINA1, CWC27, VSTM4, AGBL4, RASGRF2, SMCO2, UTRN, DTNA, CCDC144NL, DTL, VPS45, TSPAN7, AKAP9, COQ10B, CEACAM16, RELCH, SLC10A2, KHDRBS2, OLFM1, MEF2A, COLEC12,
YTHDC2, OXR1, SLC7A11, GCNT2, XRCC5, SEL1L2, EVC2, SMG9, VPS37A, PVALB, ADH4, BFSP1, MSI2, B3GALNT1, LOC643623, EPC1, TRPC4, FLJ32955, TSEN2, ADGRG2, USP2, ARID1B, CFTR, APBB3, ABAT,
ZYG11B, KCNH5, SLIT2, MTAP, CSMD3, SLC5A4, HLCS, ZNF607, ADSS2, SLC6A17, PER2, NDUFC2-KCTD14, SLC30A5, TMEM120B, PLPPR1, ZBTB10, THSD7A, KRT83, SLC5A5, RIMS2, PRIMA1, CALD1, ADAMTS18, ANKH, NRAP,
NF2, LOC440704, SNX29, MNAT1, CNTN3, KIFAP3, B3GAT2, SNCAIP, SULF2, WDFY4, TSPEAR, LINC00536, DOK5, MAP3K14, CWH43, CAMK1D, WSCD2, SLC25A12, ABR, ADGRL2, ATP10A, GPBP1, CUX2, EDIL3, TXNDC11,
CACNA1E, FIG4, DYM, ANO1, RFTN2, DAOA, PCDHGA1, DNAH17, ACOX3, TRAF2, PPIL3, WDR93, JAK3, MAPT, TTBK1, VPS39, LIMD1, SCN5A, SPSB1, TPTE2P1, PTPN21, LOC644838, RAD1, MRGPRX2, LOC100506393,
KIAA1958, RASA2, SERPINA6, PIP4P2, MON2, MEF2C, DYNC1H1, BMPR2, F5, KLHL5, CARS1, HBG2, MIRLET7BHG
